positive regulation of tendon cell differentiation
Bos taurus, Gene Ontology annotations

Any process that activates or increases the frequency, rate or extent of tendon cell differentiation.

Identifier: GO:2001051
Synonyms: positive regulation of muscle attachment cell differentiation
Parent terms: is a positive regulation of cell differentiation; is a regulation of tendon cell differentiation
Regulates: positively regulates tendon cell differentiation
Aspect: biological process
Evidence codes: IEA electronic annotation

Genes annotated directly (1):
- GDF7 (growth differentiation factor 7): involved in, IEA
